periodontal disease
Danio rerio, Alliance of Genome Resources disease annotations

A mouth disease that is relating to or affecting the structures surrounding and supporting the teeth.

Identifier: DOID:3388
Synonyms: disease of supporting structures of teeth; parodontoses; parodontosis; periodontal diseases; periodontium disorder; pyorrhea alveolaris
Parent terms: is a mouth disease
Child terms with annotated genes: Kindler syndrome (2); peri-implant disease (8); gingival disease (11); Papillon-Lefevre disease (1); periodontitis (85); Periapical Diseases (11)
Evidence codes: IEA electronic annotation

Associated genes (20):
- ccl38.6 (chemokine (C-C motif) ligand 38, duplicate 6): marker via orthology, IEA based on CCL2 (Hsa), CCL7 (Hsa)
- vegfab (vascular endothelial growth factor Ab): marker via orthology, IEA based on Vegfa (Rno)
- il17a/f3 (interleukin 17a/f3): marker via orthology, IEA based on Il17a (Rno)
- il16 (interleukin 16): marker via orthology, IEA based on Il16 (Rno)
- cd40lg (CD40 ligand): marker via orthology, IEA based on Cd40lg (Rno)
- brinp3a.1 (BMP/retinoic acid inducible neural specific 3a, tandem duplicate 1): marker via orthology, IEA based on BRINP3 (Hsa)
- brinp3b (BMP/retinoic acid inducible neural specific 3b): marker via orthology, IEA based on BRINP3 (Hsa)
- ccl38.1 (chemokine (C-C motif) ligand 38, duplicate 1): marker via orthology, IEA based on CCL2 (Hsa), CCL7 (Hsa)
- il15 (interleukin 15): marker via orthology, IEA based on Il15 (Rno)
- pdgfbb (platelet derived growth factor subunit Bb): marker via orthology, IEA based on Pdgfb (Rno)
- il6 (interleukin 6 (interferon, beta 2)): implicated via orthology, IEA based on IL6 (Hsa)
- il17a/f1 (interleukin 17a/f1): marker via orthology, IEA based on Il17a (Rno)
- pdgfba (platelet derived growth factor subunit Ba): marker via orthology, IEA based on Pdgfb (Rno)
- vegfaa (vascular endothelial growth factor Aa): marker via orthology, IEA based on Vegfa (Rno)
- ccr11.1 (chemokine (C-C motif) receptor 11.1): marker via orthology, IEA based on CCR2 (Hsa)
- ccr2 (C-C motif chemokine receptor 2): marker via orthology, IEA based on CCR2 (Hsa)
- brinp3a.2 (BMP/retinoic acid inducible neural specific 3a, tandem duplicate 2): marker via orthology, IEA based on BRINP3 (Hsa)
- il20 (interleukin 20): marker via orthology, IEA based on Il19 (Rno)
- il21 (interleukin 21): marker via orthology, IEA based on Il21 (Rno)
- il17a/f2 (interleukin 17a/f2): marker via orthology, IEA based on Il17a (Rno)

Further genes annotated to more specific terms (82):
tlr9, c1s.1, postnb, gstt1a, vcam1b, rac2, sod3a, ppp1cbl, itgb2, il10, col1a1a, appa, mmp30, crp6, rest, sos1, hmgb1b, pparaa, nes, mmp9, cxcl12a, crp7, cxcl12b, dab2ipa, ppiaa,
tbc1d2b, kcnk1b, tlr4ba, apcs, ifngr1l, ccl35.2, il1rl1, shoc2, tlr2, ppifa, pparab, ciita, esr1, tnfa, kcnk1a, vdrb, gstm.1, fmoda, si:cabz01093077.1, ripk3, crp3, vipb, tlr3, cldn1, postna,
dsg2.1, mmp2, il1fma, gstt1b, hmgb1a, dab2ipb, si:ch211-241b2.5, gstm.2, dsc2l, appb, tbx21, il1b, ppp1cb, vdra, nampt4.1, mmp13b, col1a1b, ctsc, c1s.2, fmodb, cyp1a, adrb1, fermt1, c1r, cxcr4a,
fermt2, crp4, dsg2l, crp5, ppiab, cxcr4b, met
